# PMC10245467-mmc3.pdf-247-E2F4 E2F4

Organism: Homo sapiens
Source: Enrichr library Rummagene transcription factors
Set type: gene sets mined from supplementary tables of open-access papers
Resource: https://rummagene.com/

Genes (48):
AMER1, AP1G1, APOH, ATP2A2, B4GALT3, BCL2L15, BGN, CARD10, CARMIL2, CRYZL1, DCP2, DDHD2, FXR2, JAK2, KBTBD7, KIRREL1, LAMA5, MAP2K5, MAP4K2, MARS2, MCMBP, MED28, MMP3, MRPL36, MYH9,
MYO5A, NDUFC1, NR4A3, OR4F15, OSR2, P3R3URF, PARD6G, PDE2A, PGD, PORCN, PSMD3, QSOX1, REXO2, RNF6, SATB2, SMR3A, TAF11, TMEM156, TMEM26, TNFRSF12A, USP36, ZBTB40, ZSCAN30

Study: PMC10245467
